LSS (Homo sapiens): relations recorded in curated interaction databases

LSS interacts with ALOX5 (IntAct/BioGRID) [PMID 28514442, 33961781]; APP (IntAct) [PMID 26045787]; AQP6 (IntAct/BioGRID) [PMID 32296183]; ATP4A (BioGRID) [PMID 17255364]; BAG2 (BioGRID) [PMID 33961781]; BCAR1 (BioGRID) [PMID 33001583]; C9orf78 (BioGRID) [PMID 35241646]; CFTR (IntAct) [PMID 36012204]; CIB1 (IntAct/BioGRID) [PMID 32296183]; CUL4A (BioGRID) [PMID 32235678]; D2HGDH (BioGRID) [PMID 33961781]; DHX15 (BioGRID) [PMID 35271311]; DNAJC7 (BioGRID) [PMID 33957083, 33961781]; EDAR (BioGRID) [PMID 33961781]; EEF1AKMT3 (BioGRID) [PMID 33961781]; FIP1L1 (IntAct/BioGRID) [PMID 26496610]; GATD1 (IntAct/BioGRID) [PMID 28514442]; GML (IntAct/BioGRID) [PMID 28514442]; GPR35 (IntAct/BioGRID) [PMID 28298427]; HCST (BioGRID) [PMID 33961781]; HMGCS1 (BioGRID) [PMID 35271311]; HNRNPL (BioGRID) [PMID 28611215]; INF2 (BioGRID) [PMID 33961781]; KLF15 (IntAct) [PMID 35016035]; LMBR1L (BioGRID) [PMID 31073040].
LSS interacts with LRSAM1 (BioGRID) [PMID 33961781]; LYPD4 (IntAct/BioGRID) [PMID 28514442]; MYH9 (IntAct/BioGRID) [PMID 26496610]; MYO5C (IntAct/BioGRID) [PMID 26496610]; NPAS1 (BioGRID) [PMID 33961781]; NR3C1 (BioGRID) [PMID 35124280]; NR4A1 (BioGRID) [PMID 21988832]; NTRK1 (BioGRID) [PMID 25921289]; NUTM2F (IntAct) [PMID 35016035]; PEBP1 (BioGRID) [PMID 31536960]; PLEKHG7 (BioGRID) [PMID 33961781]; PNKD (IntAct/BioGRID) [PMID 26186194, 28514442, 33961781]; PRKN (BioGRID) [PMID 35509820]; PSMD14 (BioGRID) [PMID 30745168]; RAB12 (BioGRID) [PMID 35271311]; RNF4 (BioGRID) [PMID 29180619]; RPL23 (BioGRID) [PMID 33961781]; SAFB2 (BioGRID) [PMID 35271311]; SLC10A1 (IntAct/BioGRID) [PMID 32296183]; SLC10A6 (IntAct/BioGRID) [PMID 32296183]; SMARCB1 (IntAct/BioGRID) [PMID 34591612]; SNCA (BioGRID) [PMID 36634849]; SULT1C4 (BioGRID) [PMID 33961781]; SUMO1 (BioGRID) [PMID 33961781]; TMEM167B (IntAct/BioGRID) [PMID 32296183].
LSS interacts with TMEM86B (IntAct/BioGRID) [PMID 32296183]; TNFRSF10A (IntAct/BioGRID) [PMID 28514442, 33961781]; TRIM67 (BioGRID) [PMID 36215168]; WDR45B (BioGRID) [PMID 33961781]; XPO1 (BioGRID) [PMID 26673895]; YIF1A (IntAct/BioGRID) [PMID 32296183]; YPEL3 (BioGRID) [PMID 33961781]; ZNF718 (BioGRID) [PMID 33961781]; ZRANB1 (BioGRID) [PMID 35944360].